Gene set: H3K9me3 HepG2 hg19
Species: Homo sapiens
Database: Enrichr library ENCODE Histone Modifications 2015
Set type: genes marked by a histone modification in a cell type, from ChIP-seq
Resource: http://genome.ucsc.edu/ENCODE/downloads.html

Genes (1804):
CLDN17, TMEM47, OR9G4, EWSR1, MIR1324, SLC36A4, KRTAP13-2, OR6K2, POU3F4, MIF-AS1, SNORD12C, CTNND2, TNNI3K, SCFD1, GSTA7P, EDNRB, PGBD1, KRTAP19-3, KLRC1, ZNF506, ZNF850, MOV10L1, IFI44L, LOC285501, LOC441601,
OR8K5, LOC91948, ANXA2P3, SIRPB1, OR1C1, MIR3130-2, SNORD115-40, PRMT6, LOC100506474, IFI16, PHYHIPL, IFTAP, SNORD115-31, CCER1, SNX16, SERHL2, PCDHB14, PCDHGB2, CERS3, ZNF107, RPP30, SNORD115-12, JAKMIP1, ZNF738, LOC100129520,
LOC284408, H19, OR4K17, DCAF12L1, PIGG, LOC402779, LOC283116, LITAF, TTC38, PCDHB5, MBD3L1, MIR635, SNORD115-4, LRRTM1, LINC00615, UQCR10, SLC22A17, ZNF488, NEDD9, IQCF1, TAF7, MIR3914-1, SNORD115-18, ZNF610, PCDHGA5,
YWHAH-AS1, CYP3A5, USF1, TEX14, KRT34, LOC100128554, ZNF420, IMPACT, OR2M7, ZNF260, LOC100130950, ZRANB2, LOC148189, TTLL2, KDM3A, PWAR5, ZNF385D, SYN3, CELSR1, CFH, MIR548T, SLC2A9, MLC1, SNORD115-45, RBMY1F,
SNORD116-22, PCTP, ITM2A, FUNDC2P2, MIR507, PCDHB10, MBIP, SNORD116-4, PABPN1, FANK1, MIR155HG, ZNF793, LIPA, SOX11, CYP1B1-AS1, MRGPRG-AS1, ZNF879, ZNF454, ADAMTSL3, ARF1, OR1J4, LOC644669, ZNF607, DHX32, NLGN4X,
SNORD115-9, FOXG1, FPGT-TNNI3K, ZNF614, ZFP69B, MAGEL2, ZNF135, OR9G1, MIR205HG, SNORD115-22, ZNF560, ZNF582, LOC389023, MYO16, GLIS3-AS1, PCDHB17P, APOL3, PPM1F, PCDHA12, ZFP69, PRR23C, NCAM2, SPX, OR6N1, TRIB2,
LOC100506433, SNORD115-29, MCC, BPI, ZNF568, MIR548I4, RPS7P5, OR6K6, ARHGAP44, MIR2467, ZSWIM7, ZNF329, AGBL4, ALDOB, BIRC8, MIR128-2, SPTSSA, OR10R2, OR2T2, LOC729678, MIR4636, SNORD115-41, TSGA13, OR8H2, MIR548F4,
SETBP1, ELAVL4, KRTAP3-2, KRTAP4-9, COX7C, MIR4264, POLR1F, C19orf18, TCF4, BCRP2, SNHG14, SERPINA9, KRT10, OR10AG1, DNAJA1P5, KRTAP20-1, PARP8, GNAS-AS1, NBPF10, OR4K14, CSMD1, TERF1, SNORD116-9, MIR3201, SNORD115-37,
LOC648740, LIMK2, CTNNA2, KIF25, LOC100129662, LOC285878, LINC00460, DEFB115, ZNF180, SMARCE1, FAM20A, TRIM48, ZNF189, KRT20, GOPC, STXBP6, CDIP1, MRPL16, OR6F1, LOC100289211, SLC12A1, MIR4460, MIR155, MIR4490, ACSM3,
G2E3, ANKS6, ARPP21, CSMD3, NOVA1, KRTAP26-1, UTP23, SNTG1, TAS2R14, ONECUT1, LOC100506930, LINC00307, ZFP37, FPR3, ACMSD, CHL1, ABCA6, ZKSCAN7, CBR1, SNORD116-6, ID2B, ZNF492, MIR3974, LOC387647, LOC100270804,
PCDHA13, SECISBP2, LOC100131825, TTTY18, APCS, SNORD115-16, ESRG, KRT26, TOX, OR8H1, LOC100507206, SNORD107, VSTM2A, ZNF549, OR4C45, FEM1C, PCDHGB1, ZNF790, FLJ46300, GABRG3, SNORD116-11, CYP17A1, FBXO7, LOC729177, LINC00511,
ZNF415, ZNF835, OR10J5, LOC644838, MCTP2, SKINT1L, SNORD115-20, KRTAP20-4, GABRA5, FAAH, SNORD115-14, POM121L2, OR10T2, ZNF599, MIR4278, LOC100131347, CHRM3, OLFM3, HDGFL1, ZNF461, ERN2, FILIP1L, OR2L3, DIO2, LOC100128398,
SKA1, LRRC7, MIR3689D1, LINC01559, MIR4789, APOL2, F9, PRL, SNORD116-17, OR5J2, SNORD116-1, PAR4, LOC285593, MIR548F3, TTTY22, SLC25A2, IMPG1, DKFZp434L192, DSCAM-AS1, SEL1L2, AR, HMGCS1, LOC400680, PCDHGA6, LOC644189,
ADAMTS1, ZNF701, SNORD115-8, H2BC12, IL38, C10orf88, RAD51C, OR5M11, MAGEC3, SOSTDC1, GSTA2, A1BG-AS1, MIR2392, CECR7, ZFP1, LOC100859930, LINC01446, TTTY5, SNORD116-12, ZNF665, OR1L3, BAGE, LRRC4C, TMED10P1, FAT1,
CBX6, ZNFX1, AKR1C4, MIR3156-3, SLC46A3, ZNF10, SILC1, CCDC85A, MIR510, ZNF429, OR10K2, OR2M4, LOC392364, SNORD115-44, MIR4328, CDC27, ZNF585A, PVALB, OR6Y1, ZSCAN1, NR1I3, P2RY10, LINC00272, LOC642236, PLEKHA5,
IGSF5, HSD17B4, ZNF708, SLITRK4, MIR3914-2, ZNF479, MIR509-3, ZNF544, GABRB3, OR5D16, GRIA1, FAM163A, C19orf38, FRG1BP, ZNF91, ZNF594, LRP2BP, SNORD109A, DNAH7, RBMY1E, ZFAND2B, ZNF345, MIR4760, SNORD115-6, TMEM196,
SH3GL2, ZNF382, FMO9P, PAR1, LOC100130093, LRIF1, CA10, LINC00320, MIR3689D2, LOC148145, FNDC3A, EP300, C11orf86, LOC100506122, HPVC1, CAAP1, DUSP22, LOC100506393, AGGF1, BRINP1, ZNF540, SNRPN, OR5W2, OR4C11, SNORD115-43,
PCDHB13, LOC100506207, TRDMT1, MIR891B, ERVV-2, ZNF208, RERGL, PCDHA7, PAXX, HYDIN, OR8D4, LRFN5, IFNB1, RPF1, ZNF724, OR9G9, LINC00273, IFI44, ZNF83, KRTAP3-1, LOC100129794, TMEM225, HLF, ZNF264, KRTAP20-2,
TDO2, TIAL1, MTVR2, XPNPEP3, FITM2, PCDHB12, SLC35G5, ZNF233, DDX17, PCDH17, LOC100505967, NDN, CD24, KRTAP10-9, LOC100507254, LOC647107, NAALADL2, ZNF137P, MIR3690, FGF10, NDUFS4, FAM41C, MIR3689A, SPATA8, ATP10A,
SPANXN2, ANKRD30BP2, HCN1, SOX9, LOC100190940, SNORD115-27, IFT88, ZNF300P1, OR2M2, DGKE, ZNF354A, UBE2MP1, SFTA3, OR7E24, PCDHGA9, KIR3DL3, IL36B, SNORD115-33, TENM2, MICAL3, KRTAP2-2, OR4X1, MTUS2, SPMIP10, PARD3B,
OR7E5P, KRTAP4-1, ST6GALNAC3, CCL11, ZNF45, IGF1, MIR504, AGBL1, RSL24D1, FBN2, ZNF280D, RHBDD3, HSP90AA4P, MAGEB18, MIR4436A, PRECSIT, COX11, APOL1, JRK, ANKFN1, TPST2, OR8K1, ZNF558, SNORD115-15, ANKRD20A9P,
LOC647946, MIR4743, FCN1, PEG3, OR2G2, NTNG1, THBS2, PRM2, SNORD115-1, HSP90AA6P, ST20-AS1, KRTAP1-3, LOC100505964, TMEM132C, PCDHGA2, ARMC9, ZNF829, OR10J1, LOC441666, TSHZ2, FLJ46257, LPCAT2, H2BC1, MLLT10P1, BPIFB2,
TBC1D32, MGAT4C, MIR548AA2, OR8H3, TUSC3, MYO1H, MIR3973, PCDH7, VENTXP7, ACTN2, TM9SF4, PCDHGA7, PCDHA2, ZNF98, MIR646HG, ZFAS1, PACRG, ZNF350, PCDHA4, CCDC7, OR5M8, KRTAP13-3, KRT39, LOC401164, MIR4529,
MIR514B, MIR548AJ2, LOC100144603, ST13, CRISP2, ZNF883, TMPRSS5, ZSCAN30, CXorf51B, SEMA5A, TMEM184B, C18orf54, TRIM51, HSFY1P1, RBMY1D, NCKAP5, PCDHA1, ZNF302, MIR663A, ZNF324B, KRTAP7-1, SNORD115-25, FCRL1, ZNF727, FGF23,
RSAD2, SPANXA2, TNRC6B, DGKB, IL9R, LOC339535, NXPE2, MNDA, KRT222, KRTAP19-5, LOC100134259, FAM27E5, NIPAL1, LOC150185, RP9P, MIR186, PWRN2, ZNF177, LINC00670, LOC401074, ZNF418, LOC285484, SDHAF3, KRTAP9-1, ZNF99,
ZNF93, PRIM2, CNTN4, ZNF140, ZIC1, LOC100507055, PCDHA5, FGF13, SNORD116-19, ZNF124, TNK1, ZNF675, ZNF578, LINC02914, SNORD116-7, FN3K, ZNF570, SNTG2, TARM1, FAH, OR2W3, MIR548F5, VCAM1, NPAS3, RANBP17,
LOC100130331, RNF185, MIR4524A, LINC00161, ZNF8, RAB37, ZNF256, LOC401320, ZNF497, SLC45A2, AKR1C8, CHKB-CPT1B, IRX1, CZIB, CIMIP4, OXA1L, EDA2R, BTN2A3P, MIR1297, EIF5A2, AGMO, MRGPRG, LOC388946, ZNF729, ZNF573,
LOC100506810, SNORD116-25, MIR4273, SALL2, MACROD2, FPGT, CDR1, LOC100507489, ZNF649, DDX19B, CEP95, ZNF583, ATF7IP, SNORD115-5, FLJ46361, GREM2, ZNF486, KRTAP19-2, GCNT1, MIR3689E, KRTAP19-4, LOC100129138, KRTAP2-4, GALR1, MIR3194,
MIR4693, MIR4715, TEX10, MIR4508, ZNF876P, LOC100133612, OR8U8, CNTN3, KCNU1, ZMYM6, KRT10-AS1, OR6N2, SNORA70G, ZNF528, SGCE, MYOD1, COCH, ZNF493, CBLN4, GZMH, LOC283867, KRTAP20-3, SNORD116-2, IFT27, MIR384,
TPRKB, STPG2, ZNF90, SLC6A19, LOC644649, CCL2, MAGEC2, TUBA8, MIR3123, CDC7, OR4X2, MIR3199-1, TBX22, GC, LOC100128714, KRTAP4-11, LOC388906, SPANXA1, MIR548Y, OR2AK2, LPAR4, LOC100288255, ACTL8, PDE10A, PRSS38,
SPANXN3, ADCY7, LOC400940, PDE4A, KRTAP25-1, C1orf35, SULT1C3, LOC254312, TMEM51, VN1R4, EIF3IP1, PXDNL, PCDHGA1, MIR4262, LINC00547, PLXDC2, ZNF195, ZFP28, ZNF782, ZNF138, ZNF718, ABCA8, LRATD1, DYNLRB2, LOC100128531,
ACSM2B, KRTAP21-1, APOBEC3B, MIR622, PAX9, APP, PID1, RBMY1B, OR5M10, SLITRK1, CCL7, GABRG2, DCAF12L2, ZNF26, LACTB, C6orf118, ZNF271P, SGCD, KDSR, ATMIN, CACNG5, MIR3148, MROH9, OR5L1, PRR20D,
LOC100505715, ASIC2, MIR4300, TNFSF4, MIR3648-1, NSMCE4A, SNORD115-2, MTRNR2L1, OR4C16, LINC00515, ZNF204P, LOC649395, ENTHD1, TFB1M, ZNF383, GZMB, NMD3, TPK1, LOC100505738, ZNF300, CHCHD2, MIR509-1, OR8I2, MIR4275, MIR3928,
KRTAP4-7, KRTAP4-4, HBB, ZNF100, FLRT2, ZNF530, ZNF595, RDH16, UBASH3A, VN1R2, ZNF680, TLR4, PWARSN, MIR3143, KRTAP13-1, ZNF613, EIF1AY, RASA4CP, MUC16, MSRB2, OR2T8, OR8J3, CNTN6, CLDN8, PCDHGA8,
ZNF514, SNORD116-3, ZNF717, MAGEB16, ACYP2, TATDN2, MIR3612, MBOAT4, ELAVL2, ZNF266, GUSBP10, ZNF735, ZNF527, LOC100130581, MIR4514, POU5F1B, MIR514A1, UNC13C, LOC399708, PCDHB6, CLEC4E, LOC400654, MIR3916, SPTA1, MRPL50,
C17orf67, WDR74, MIR4735, ZFP82, LOC100130700, RNF144A, PGBD5, ZNF569, LOC641746, LOC653486, MIR3610, H2AC2P, OR5M3, MIR3130-1, LINC00583, MAGEC1, GPR174, MTMR9, RPE65, MIR3064, KRT28, SNURF, OR4S2, C1orf174, LOC340107,
LOC100270746, MIR4791, LOC143188, GOLGA3, CENPI, SLITRK2, PYHIN1, LOC285577, OR4D5, KIR2DS4, LINC02817, PPIAL4G, ERVV-1, ZNF285, TAS2R1, ZNF71, TOX2, CNTNAP5, LOC729506, OR5F1, KCNJ16, DEPDC1, ABCC9, MIR3177, KRT24,
PLA2G2A, SNORD109B, OR4C15, ZNF737, SLCO1B7, OR2L1P, LOC100506071, CSMD2, KRTAP6-1, KRT23, DAOA, LOC100506025, PCP4, NGDN, OCA2, MIR4770, CCDC166, SIRPD, APOL4, ZNF571, TNS4, LINC01550, TFIP11, LOC648691, OR6K3,
CD1D, TRIM44, XBP1, CTXN2, PCDHB16, ZNF133, PTCH1, DCAF4L2, LOC647589, ZCWPW2, SNORD115-3, LRRC3B, HS3ST1, MDP1, KRTAP21-3, OR4P4, SNORD115-30, SYT4, MAGEB6, PRR20A, USP44, ZNF663P, AKAP10, DNAH14, BAGE2,
SNORD115-7, LOC100507433, RNF130, CSF2RA, LOC100499467, ATG16L1, UTY, H2AC11, LOC650226, RNF32-DT, OR10S1, KRTAP1-5, OR5D13, OR6Q1, KIF2B, SUMO2, TTTY14, LOC641367, ZNF347, PCDHGB5, PLK2, EIF4E2, LOC728752, RAD21, OR2M3,
AKR1D1, ZNF417, SRSF1, ERV3-1, YPEL3, DMD, ST6GALNAC5, SLAMF7, TWIST1, KRTAP10-4, LOC100101266, ZNF354C, CDK10, TMEM125, HPR, MIR675, ZWINT, KRT12, SLC24A5, LOC390705, DNAL4, ZNF826P, PCDHGB7, LHFPL7, PCDHA3,
CDC16, CNGA1, SSTR1, P2RX5, ZP4, ARHGAP39, MIR572, D21S2088E, MIR3620, MIR4427, PCDHGB8P, ANKRD26P1, ABCA9, DMRT2, EPHX2, CD1E, C1orf74, SNORD115-26, OR13C4, EPHA4, BTBD8, FLRT3, SORCS1, FLG2, KRTAP6-3,
DMAC1, ZNF880, LINC03103, P2RX2, PCDHB7, PCDHB11, KRTAP6-2, LOC100130849, OR4C46, LOC100506050, CRPPA, LOC646813, ZNF671, CYP2J2, LINC00596, AA06, KRTAP8-1, TTTY10, UBE2NL, MIR4471, ADAR, MACROD2-AS1, OR8U1, CDC14C, PRDM2,
CNBD1, PCDHGA10, BAGE3, ZNF32-AS3, ASIC5, SNORD12, FRG2C, MIR892A, SNORD115-32, FMO6P, ZNF726, MVB12B, EFCAB6, MIR4533, MROH7, FCER1A, PCDHGB3, LINC00314, TMPRSS12, POLG2, FRG2, COMMD5, LINC00158, PCDH8, LOC284412,
OR2L2, ZSCAN18, NCOR1P1, MIR548A1, SNORD115-48, SNORD116-5, PRR20B, MIR3146, TUG1, TMPRSS15, KRTAP2-1, OR14C36, LOC646268, SNORA70C, DLGAP1, MIR4461, DPP6, LEP, TRIM38, UQCRFS1, NKX2-8, SNORD115-42, TNFSF11, TOLLIP, WIPI1,
KCNA4, C1RL-AS1, GPR37, OR2T3, MIR509-2, LINC00442, MEOX2, VSIG4, ZNF426, CERS6, PLA2G2E, OR6P1, SPHKAP, A1BG, CLVS2, TSHZ3, ZNF470, OR10J3, LOC100130386, SNORD116-27, SEMA6D, SLIT2, PDE4DIP, LINC00652, POLR2M,
C5orf52, LOC100506422, LOC442421, SPANXN1, SNORD116-14, KLKB1, MIR181A1, CHMP3, OR4A15, SNORD116-10, OR14A16, LOC400456, PCDHGA4, GABRA1, SNORD116-23, LGR5, CD5L, ZNF283, ZFP30, H2BC11, NRXN1, GLRA3, ZNF667, OR4C3, XKR3,
NRBP2, FCRL2, LYPD5, AKR1C3, CNTNAP2, TTTY11, TLR1, PSMA6, ZNF606, CD207, NKX2-1, LOC554201, SLC7A13, SNORD115-21, IL17F, LOC146481, MIR3170, CD1C, ZNF274, MIR4422, PDGFRL, ST6GALNAC1, REN, MIR4458, IQCF3,
SLCO1B3, EGLN3, KRTAP24-1, SLC25A51P1, ZNF678, LINC00113, TIGD1, SUN5, RBMY2FP, MIR3689C, ZNF529, ZNF480, KRTAP4-3, TNP2, CYYR1, PWRN1, CSTF2, MPP3, SFSWAP, ZNF257, GRXCR1, RSF1, LOC650368, NRG3, OR5T1,
ZIK1, C1orf94, SNORD115-38, LOC284661, BAAT, SNORD116-8, HULC, MIR4510, OR8U3, CADM3, LOC284578, CXorf51A, MKRN9P, SPANXD, SNORD115-24, MIR4503, LOC100507391, ROCK1P1, ZNF416, OR5T2, C9orf72, PTMA, MIR205, ANP32D, ZNF502,
GTPBP4, RPL10L, OR2T1, ORM2, MIR3668, MIR888, MIR3147, CD300A, SNORD116-26, PCDHGA11, OR4C13, LOC100505835, ZNF605, MIR3125, CDH10, ZNF155, KRTAP10-11, OR13G1, LOC503519, ELFN2, LINC00293, ZNF404, ZNF682, BPIFA2, ALKBH3,
OR5AR1, KRTAP27-1, LINC02393, NCF4, LINC00487, PRAME, SLC25A17, KRTAP19-8, OR2L8, KRTAP4-6, ZNF736, ZSCAN22, CAPZA3, ZNF43, RAD21-AS1, SKP1P2, MESTIT1, CMA1, OR8J1, LAMB4, LOC158696, CD200R1L, KRTAP19-1, EPS15L1, TPTE,
USP29, ADAM29, ZNF268, FAM27C, OR5M1, KRT40, MIR3689F, PRKD1, NXPH1, OR2L13, LOC399744, MIR3199-2, POGK, GRIK1, SAMM50, ARRDC4, ABCA10, ADGRG6, ANKRD30BL, OR10A5, MIR223, STXBP4, STK38L, OR5AS1, DCN,
FADD, OR10H4, MIR4535, METTL22, SEC22B, LOC145820, ZNF626, RBMY1A1, LINC01551, SLC25A24, SNORD115-19, ACTRT1, ZFP2, KRTAP1-1, OR2G3, TTR, AGT, OR4S1, PSCA, LOC100131234, GALNT9, SMARCB1, TTC14, PRR32, SNORD115-13,
HMGB4, LOC727982, CNTLN, MIR586, MIR891A, FLJ31662, OR11L1, LOC644554, OR6T1, TLR2, TREML3P, NBPF1, OR4N3P, SLC35B3, ZNF732, CSNK2A1, ZNF432, CCR7, LOC255512, MIR514A3, FLJ35282, FAM47A, CYP4F29P, DDI1, CETN1,
H2AC12, SNORD116-24, KLHL9, PDHA2, C22orf31, OR2T10, LOC440041, LOC100134317, LOC441455, OR2G6, ZNF681, OR1L4, BAGE4, SDR42E1, LINC00207, LINC00308, LOC100132352, SNORD115-11, SNORD115-10, PCDHGB4, LOC339685, CTSG, SNORD115-36, ZNF679, CRADD,
ZNF615, ANKRD18B, OR2M1P, SNORD115-47, MIR508, ELFN1, RAB29, GRM6, SNORD116-15, OR5L2, MIR3689B, TTTY19, ZNF875, PPP1R3A, SNORD123, KRTAP10-8, KRT27, TOM1L1, PRR20C, OR4A47, CFAP47, PEG10, ZNF542P, TTTY13, XCR1,
OR2T4, LOC286184, ZNF485, MIR1281, NDUFA6, FAM184A, MIR5047, TMEM51-AS1, CHKB, MXRA5, KRTAP21-2, LOC100505474, RGS7, ZNF716, CD1B, MIR4480, ZNF280B, ZFP90, PBX1, LOC120824, OR10K1, PTGFR, SNORD115-39, CYSLTR2, EIF2B2,
PCDHB15, FAM47B, ZNF585B, DKFZP566F0947, MMP16, GRAP2, SNORD116-28, ACTR3BP5, ZNF814, OR4C12, LOC150935, KRTAP22-2, RTL6, TTC33, LOC100631378, MIR892B, LOC643955, MIR506, OR10Z1, SNORD116-13, LINC02167, CDH4, BOD1L1, OR4C6, KRTAP22-1,
LOC100506241, KCNJ18, PEG3-AS1, LOC100132273, ASTN2, LOC284801, ATP5F1EP2, LOC100188947, ZNF322, PCDHGB6, PLSCR4, LOC152742, OR4A5, MYADML, TUBGCP3, LOC100506650, KCNJ2, SFTA1P, OR8K3, OR1L1, AKR1C2, MIR650, HDDC2, SPRY3, SEZ6L,
MIR4776-1, LOC727915, PPDPFL, LOC100129345, RTCB, KRTAP4-12, AKAP19, SLC10A5, MIR548AI, SLC25A21, PRR20E, SLC16A7, LYPD1, MIR3614, KCNJ2-AS1, ZNF534, GSTA5, MRPS30, CECR2, PLCZ1, AMY2B, SCGB1C1, ANXA10, CCL14, LZTFL1,
H2AC1, PITPNB, SNRPB2, TUSC1, TRAK1, UCN3, DDX5, TTC19, LOC440117, LOC100507377, LOC730755, EHD2, SGO1, RBMY2EP, ETV1, PYROXD1, MIR4776-2, FPR2, PRKN, NAPSB, PRKAR1A, PER3P1, ERCC6L2-AS1, TRIM58, ZNRF3,
KRTAP19-7, KRTAP4-5, EEF2K, KRTAP3-3, CHFR, ZNF141, NOX3, STAC, APOL6, KCNK1, MROH7-TTC4, TUBG2, POM121L12, PHF2P1, ADGRL4, LOC646324, LOC285629, OR5D14, ODAM, SNORD115-35, MIR663B, CLEC14A, LOC100526771, LOC400084, NPAP1,
FLJ41941, SEPTIN7P9, PTPRD, SPANXN4, OR5M9, DACT2, BRD7P3, PLA2G3, ANPEP, UBE3A, EMB, OR5I1, MRPL3, ZNF841, NOG, LRRIQ3, LOC282980, EVPLL, LOC645949, PCDHB19P, KCNT2, LOC729862, ZNF471, LOC641365, LOC387895,
SNORD108, MIR3687, USP6, KRTAP19-6, SNORD115-23, ZNF254, MIR4675, CCDC82, MIR4762, KIAA1755, SNORD116-16, GRM7, TTC3P1, ATXN10, PKDREJ, SRD5A1P1, TLE4, ZNF175, LOC147670, IRX2-DT, MIR4307, ZNF221, LOC100507203, ZNF280A, ZNF85,
BNC2, LINC00317, FMN2, ADAMTS5, ZNF559, LINC01194, ZNF677, OR5AP2, SEC23A, DMRTA1, CFAP107, MIR4327, CFHR4, RBP7, MIR1301, LOC440518, SNORD64, LOC386758, ZRANB2-AS1, ZNF676, SLC35F3, MAP10, PCDHGA3, DCC, FSHR,
PRAMEF11, FERD3L, VAC14, MMD, MC3R, PCDHB3, SNORD116-20, ZNF781, CRP, PCP4L1, MIR514A2, CYP26B1, PCDHB9, VCX3A, AKAP11, RPS4Y2, MIR4465, ZNF84, P2RX5-TAX1BP3, SNORD115-34, BAGE5, GPR39, CCL8, BEND5, MIR135A2,
CD1A, C6, TTC28-AS1, SNORD116-21, APRG1, MTMR8, OR5D18, CDH11, SLC7A10, OR2T33, ZNF836, ZIM2, ERCC6L2, YBX3P1, ZNF567, FBXO33, SLC10A2, FRG1, ZNF232, CD7, ZNF702P, LOC100505806, RBM33, JRKL, MIMT1,
MORC2, MIR323B, MIR548AL, UNC5D, IRX2, OR4A16, KRTAP4-2, OR2M5, ZNF550, ZNF566, KRTAP4-8, DSCAM, ZNF577, CMPK2, MIR1270, SNORD115-28, ZNF616, LOC386597, OR10H3, THEM4, PRNT, LOC100507205, DAOA-AS1, LOC1720, LOC100128252,
AAMDC, ZNF134, OR10X1, C1orf52, SFI1, ADGRL2, PIK3R1, LRPPRC, KRTAP13-4, MKRN3, PCDHB18P, AIM2, OR2T6, LOC100286922, ZNF847P, ZNF510, WASF3, TMEM100, MIR181B1, ZNF117, HEPH, SNORD116-29, AADAC, LINC00052, KRTAP15-1,
SNORD115-17, C20orf96, FCRL3, OR2T12, TTLL12, LOC100628307, MIR890, SNORD12B, ZNF559-ZNF177, MIR4759, TSLIG3A, LOC100506195, ZNF572, MIR4719, LOC100507351, TSG1, ZNF160, INSL4, HAO1, RNF32, YWHAH, KRTAP11-1, PCDHGA12, ZNF501, MRPS33,
KRTAP10-5, ZFP14, B3GALT1, SLCO1B1, RPSA2, OR2T5, MAPK1, SPATA31H1, HTR1A, CHEK2P2, ABCA11P, TUBA3C, SLC66A1LP, DHCR7, PTGER3, SNORD116-18, OR5T3, LOC283914, ACKR1, ZNF721, TBC1D30, KRT25, CMTM8, UNC5C, FAM153CP,
GPR155, NEGR1, ZMAT5, KRTAP23-1
